ELF2 (E74 like ETS transcription factor 2)
Homo sapiens, ChEA3, GTEx co-expression library

Content: the 300 genes whose expression follows the factor's most closely across GTEx samples

Co-expressed genes (300):
CREBRF, LARS2, PRXL2B, TRUB2, TMX2, NACC1, FARSA, RNF187, AP1S1, PDZD11, NME1, LAGE3, MAP3K3, CDK5, HIPK3, POLR3H, PYCR3, SREBF2, ZMYM5, PPIA, TRIM39, DNPH1, FDX2, FOXRED2, DENND6A,
RNF208, AHCTF1, BNIP2, HBP1, NRCAM, MLST8, COX6A1, ZNF333, TMEM132A, CLPTM1, EIPR1, PHC3, EPC1, PPP2R1A, VPS54, CCDC174, SMIM10L2A, ZNF345, PEX26, ARID4B, EPB41L1, HSPBP1, ARF3, WSB2, MORN4,
NF2, ASTN1, PIK3R2, STK3, DCAF5, DDAH1, ELFN2, FNDC10, ATF7, MARCHF7, DPF1, UIMC1, PDXP, OTUB1, MAP3K2, CASKIN1, RSBN1L, YWHAE, NIPBL, BRINP2, ARID2, ARIH1, DEAF1, STOML1, ARL6IP1,
PLEKHB2, FMN2, ZNF766, TUBB2A, N4BP2L2, SNU13, LIMK1, SEPTIN3, PHIP, DNAJC5, RBL2, ADGRB1, HSD11B1L, BRINP1, PACSIN1, FAIM2, SMIM10L2B, MLF2, DAGLA, HACD3, FHIP2A, PSAT1, DPP10, PNMA8B, MEGF8,
MAU2, GRIA3, STMN3, CDIP1, NRSN2, FUNDC1, ARNT2, TMEM14A, CGREF1, DICER1, NRG3, MAML1, HCFC2, PGBD5, CELF5, NUB1, JPH3, AGO4, MAP1A, BTBD2, CTNND2, CEND1, PRKAR1B, SMIM45, CACNG7,
NABP2, SUMO3, ADGRB2, GNG3, ITPKA, SFXN1, CIT, PRDX5, FOXJ2, SYNGR3, TAGLN3, LMTK3, ACOT7, EMSY, CDH4, C2orf80, GAP43, CREB1, NPM2, SUPT20H, FXYD7, KBTBD11, RAB3A, RAB6B, AIFM3,
NR4A2, APBA1, MPI, ZBTB37, SNPH, ATP6V0E2, ATP6V1D, CSPG5, RICTOR, RALYL, FBXO41, GDAP1L1, CCDC106, KCNIP1, THY1, COA3, FAM76B, RIMKLA, PLPPR5, ZNF354B, CAMK2N1, GRIN1, ABR, B4GAT1, ADGRA1,
MORC3, NCEH1, RNF217, BRI3BP, PHF3, PPM1D, SMAD4, MYLIP, RSBN1, KCNQ3, LANCL2, BTBD9, NIPSNAP1, SNX32, CPNE6, CDK5R1, SHC3, ARHGDIG, CHST10, SYN1, FAM81A, FTX, KIAA1549L, CEP15, AGPAT3,
SOD1, KCNK4, SCAMP5, MAP2, PPP2R2C, CACNG3, AP2M1, RMDN3, KCNJ4, SULT4A1, HS6ST1, ATP13A2, CREBBP, CHRNB2, SEPTIN5, UROS, RASL10A, DEDD, ZDHHC22, ASIC2, CTNNA2, KIF1A, TMA7, ABHD12, CA11,
CEP112, FBXO38, ATCAY, SMIM29, PSPH, HDHD2, COL26A1, TMEM59L, YWHAB, PEBP1, GABRA3, UBR2, ASPNAT, TRAF6, ATP6V1A, CSTPP1, OCIAD1, NCAN, MANEAL, MIR9-2HG, MT3, PRPF19, BEX3, ABAT, DESI1,
GABRA2, FBLL1, MIR137HG, RGS7, RUNDC3B, TMEM121, MRPL27, PLPPR3, MGAT3, SLC25A22, HPCAL4, RIMS2, ALDOC, LRRC4B, SFXN5, PAFAH1B3, SLC6A1, FKBP1B, AARS1, GRIN2D, TMEM9B, CELF4, VMA21, ATXN7L3B, LINGO1,
NSF, FAM76A, FSD1, ZNF136, BRSK1, KIF3C, LSAMP, ITM2C, DLGAP3, GNB1, CLTC, NRSN1, ERAL1, SCN1A, KIF5A, TSPAN7, THOC5, TTC19, NAGPA, GLUD1, SYT3, LINC01122, LHX2, APC2, DLG4
